GO term: response to mitotic G2 DNA damage checkpoint signaling
Species: Candidozyma auris
Database: Gene Ontology annotations
Description: A process that occurs in response to signals generated as a result of mitotic G2/M transition DNA damage checkpoint signaling.
Identifier: GO:0072435
Synonyms: mitotic G2/M transition DNA damage checkpoint effector process; response to mitotic G2/M transition DNA damage checkpoint signaling; response to signal involved in mitotic G2/M transition DNA damage checkpoint
Parent terms: is a response to mitotic cell cycle checkpoint signaling; is a response to G2 DNA damage checkpoint signaling
Aspect: biological process
Evidence codes: IEA electronic annotation

Genes annotated directly (1):
- B9J08_002497: acts upstream of or within, IEA
